Organism: Homo sapiens
Source: DisGeNET, curated associations
Class: Injury or Poisoning

Associated genes (89):
- IL10 (interleukin 10): score 0.52; CTD; 1 papers
- HMOX1 (heme oxygenase 1): score 0.51; CTD; 6 papers
- MMP9 (matrix metallopeptidase 9): score 0.51; CTD; 1 papers
- SLC9A1 (solute carrier family 9 member A1): score 0.51; CTD; 1 papers
- ADORA2A (adenosine A2a receptor): score 0.50; CTD; 1 papers
- ALOX5 (arachidonate 5-lipoxygenase): score 0.50; CTD; 1 papers
- CASP3 (caspase 3): score 0.50; CTD; 1 papers
- CAT (catalase): score 0.50; CTD; 4 papers
- CDKN1A (cyclin dependent kinase inhibitor 1A): score 0.50; CTD; 1 papers
- CYBB (cytochrome b-245 beta chain): score 0.50; CTD; 1 papers
- EDN1 (endothelin 1): score 0.50; CTD; 1 papers
- EGR1 (early growth response 1): score 0.50; CTD; 1 papers
- FOS (Fos proto-oncogene, AP-1 transcription factor subunit): score 0.50; CTD; 1 papers
- CXCL1 (C-X-C motif chemokine ligand 1): score 0.50; CTD; 1 papers
- CXCL2 (C-X-C motif chemokine ligand 2): score 0.50; CTD; 1 papers
- IL6 (interleukin 6): score 0.50; CTD; 5 papers
- KDR (kinase insert domain receptor): score 0.50; CTD; 1 papers
- MPO (myeloperoxidase): score 0.50; CTD; 6 papers
- NOS2 (nitric oxide synthase 2): score 0.50; CTD; 4 papers
- PLAT (plasminogen activator, tissue type): score 0.50; CTD; 1 papers
- PLAU (plasminogen activator, urokinase): score 0.50; CTD; 1 papers
- PPARA (peroxisome proliferator activated receptor alpha): score 0.50; CTD; 1 papers
- MAPK8 (mitogen-activated protein kinase 8): score 0.50; CTD; 1 papers
- PTEN (phosphatase and tensin homolog): score 0.50; CTD; 1 papers
- PTGS2 (prostaglandin-endoperoxide synthase 2): score 0.50; CTD; 6 papers
- RELA (RELA proto-oncogene, NF-kB subunit): score 0.50; CTD; 2 papers
- CCL2 (C-C motif chemokine ligand 2): score 0.50; CTD; 2 papers
- SELE (selectin E): score 0.50; CTD; 2 papers
- SOD2 (superoxide dismutase 2): score 0.50; CTD; 6 papers
- SULT1E1 (sulfotransferase family 1E member 1): score 0.50; CTD; 1 papers
- TLR2 (toll like receptor 2): score 0.50; CTD; 1 papers
- TLR4 (toll like receptor 4): score 0.50; CTD; 2 papers
- XDH (xanthine dehydrogenase): score 0.50; CTD; 1 papers
- BCL2 (BCL2 apoptosis regulator): score 0.32; CTD; 1 papers
- HBEGF (heparin binding EGF like growth factor): score 0.31; CTD; 1 papers
- NOS3 (nitric oxide synthase 3): score 0.31; CTD; 1 papers
- PPARG (peroxisome proliferator activated receptor gamma): score 0.31; CTD; 3 papers
- SOD1 (superoxide dismutase 1): score 0.31; CTD; 4 papers
- ADORA2B (adenosine A2b receptor): score 0.30; CTD; 1 papers
- AGT (angiotensinogen): score 0.30; CTD; 1 papers
- CASP8 (caspase 8): score 0.30; CTD; 1 papers
- CD36 (CD36 molecule (CD36 blood group)): score 0.30; CTD; 1 papers
- CHAT (choline O-acetyltransferase): score 0.30; CTD; 1 papers
- EFNA5 (ephrin A5): score 0.30; CTD; 1 papers
- EFNB2 (ephrin B2): score 0.30; CTD; 1 papers
- EGF (epidermal growth factor): score 0.30; CTD; 1 papers
- ETS1 (ETS proto-oncogene 1, transcription factor): score 0.30; CTD; 1 papers
- FGF2 (fibroblast growth factor 2): score 0.30; CTD; 1 papers
- FGF7 (fibroblast growth factor 7): score 0.30; CTD; 1 papers
- VEGFD (vascular endothelial growth factor D): score 0.30; CTD; 1 papers
- GAST (gastrin): score 0.30; CTD; 1 papers
- GJB1 (gap junction protein beta 1): score 0.30; CTD; 1 papers
- GPT (glutamic--pyruvic transaminase): score 0.30; CTD; 1 papers
- GPX1 (glutathione peroxidase 1): score 0.30; CTD; 1 papers
- HGF (hepatocyte growth factor): score 0.30; CTD; 1 papers
- HSPA1A (heat shock protein family A (Hsp70) member 1A): score 0.30; CTD; 1 papers
- HSPA8 (heat shock protein family A (Hsp70) member 8): score 0.30; CTD; 1 papers
- HSPB1 (heat shock protein family B (small) member 1): score 0.30; CTD; 1 papers
- ICAM1 (intercellular adhesion molecule 1): score 0.30; CTD; 2 papers
- ID3 (inhibitor of DNA binding 3): score 0.30; CTD; 1 papers
- IL1A (interleukin 1 alpha): score 0.30; CTD; 1 papers
- IL1B (interleukin 1 beta): score 0.30; CTD; 5 papers
- IL6ST (interleukin 6 cytokine family signal transducer): score 0.30; CTD; 1 papers
- CXCL8 (C-X-C motif chemokine ligand 8): score 0.30; CTD; 1 papers
- IL12A (interleukin 12A): score 0.30; CTD; 1 papers
- INPP5D (inositol polyphosphate-5-phosphatase D): score 0.30; CTD; 1 papers
- ITGA5 (integrin subunit alpha 5): score 0.30; CTD; 1 papers
- JUN (Jun proto-oncogene, AP-1 transcription factor subunit): score 0.30; CTD; 1 papers
- MYD88 (MYD88 innate immune signal transduction adaptor): score 0.30; CTD; 1 papers
- PLA2G2A (phospholipase A2 group IIA): score 0.30; CTD; 1 papers
- MAPK9 (mitogen-activated protein kinase 9): score 0.30; CTD; 2 papers
- PTGS1 (prostaglandin-endoperoxide synthase 1): score 0.30; CTD; 1 papers
- CCL3 (C-C motif chemokine ligand 3): score 0.30; CTD; 1 papers
- SLPI (secretory leukocyte peptidase inhibitor): score 0.30; CTD; 1 papers
- STAT3 (signal transducer and activator of transcription 3): score 0.30; CTD; 1 papers
- TERT (telomerase reverse transcriptase): score 0.30; CTD; 1 papers
- THBS1 (thrombospondin 1): score 0.30; CTD; 1 papers
- THY1 (Thy-1 cell surface antigen): score 0.30; CTD; 1 papers
- TNF (tumor necrosis factor): score 0.30; CTD; 10 papers
- VIM (vimentin): score 0.30; CTD; 1 papers
- SOCS1 (suppressor of cytokine signaling 1): score 0.30; CTD; 1 papers
- IRAK3 (interleukin 1 receptor associated kinase 3): score 0.30; CTD; 1 papers
- SIRT7 (sirtuin 7): score 0.30; CTD; 1 papers
- GHRL (ghrelin and obestatin prepropeptide): score 0.30; CTD; 1 papers
- EIF2A (eukaryotic translation initiation factor 2A): score 0.30; CTD; 1 papers
- AKT1S1 (AKT1 substrate 1): score 0.30; CTD; 1 papers
- WNT3A (Wnt family member 3A): score 0.30; CTD; 1 papers
- TICAM1 (TIR domain containing adaptor molecule 1): score 0.30; CTD; 1 papers
- MIR148B (microRNA 148b): score 0.30; CTD; 1 papers

Disease: Reperfusion Injury
UMLS: C0035126
